Gene list: PMC7884717-41467 2021 21261 MOESM8 ESM.xlsx-Data 5-Significantly Down-Regulated Proteins FC 0 5 P 0 05 Shown In Green
Species: Homo sapiens
Database: Enrichr library Rummagene signatures
Study: PMC7884717
Set type: gene sets mined from supplementary tables of open-access papers
Resource: https://rummagene.com/

Labelled down (121):
- SERPINB1 (serpin family B member 1)
- FGG (fibrinogen gamma chain)
- HSPG2 (heparan sulfate proteoglycan 2)
- COL5A1 (collagen type V alpha 1 chain)
- S100A4 (S100 calcium binding protein A4)
- DCN (decorin)
- SERPINB6 (serpin family B member 6)
- IGFBP2 (insulin like growth factor binding protein 2)
- ANXA3 (annexin A3)
- LAMB1 (laminin subunit beta 1)
- FN1 (fibronectin 1)
- COL6A1 (collagen type VI alpha 1 chain)
- COL1A2 (collagen type I alpha 2 chain)
- CELA2A (chymotrypsin like elastase 2A)
- CTSA (cathepsin A)
- COL3A1 (collagen type III alpha 1 chain)
- FRAS1 (Fraser extracellular matrix complex subunit 1)
- SERPING1 (serpin family G member 1)
- LAMB2 (laminin subunit beta 2)
- CTSC (cathepsin C)
- CELA3B (chymotrypsin like elastase 3B)
- TINAGL1 (tubulointerstitial nephritis antigen like 1)
- ANXA2P2 (annexin A2 pseudogene 2)
- FBLN2 (fibulin 2)
- NID1 (nidogen 1)
- REG3A (regenerating family member 3 alpha)
- FBN1 (fibrillin 1)
- ITIH5 (inter-alpha-trypsin inhibitor heavy chain 5)
- LAMA4 (laminin subunit alpha 4)
- FBLN1 (fibulin 1)
- ANXA4 (annexin A4)
- FGA (fibrinogen alpha chain)
- REG3G (regenerating family member 3 gamma)
- COL2A1 (collagen type II alpha 1 chain)
- LAMC3 (laminin subunit gamma 3)
- S100A10 (S100 calcium binding protein A10)
- COL12A1 (collagen type XII alpha 1 chain)
- PCOLCE (procollagen C-endopeptidase enhancer)
- F13A1 (coagulation factor XIII A chain)
- HCFC1 (host cell factor C1)
- VWF (von Willebrand factor)
- NID2 (nidogen 2)
- PRSS3P2 (PRSS3 pseudogene 2)
- COL5A3 (collagen type V alpha 3 chain)
- BGN (biglycan)
- MFGE8 (milk fat globule EGF and factor V/VIII domain containing)
- PLXNB2 (plexin B2)
- COL11A1 (collagen type XI alpha 1 chain)
- SERPINA1 (serpin family A member 1)
- VWA1 (von Willebrand factor A domain containing 1)
- ANXA1 (annexin A1)
- REG1B (regenerating family member 1 beta)
- CELA3A (chymotrypsin like elastase 3A)
- COL18A1 (collagen type XVIII alpha 1 chain)
- LAMA5 (laminin subunit alpha 5)
- LGALS1 (galectin 1)
- PRSS2 (serine protease 2)
- ANXA11 (annexin A11)
- S100A11 (S100 calcium binding protein A11)
- FGB (fibrinogen beta chain)
- CSTB (cystatin B)
- LGALS2 (galectin 2)
- THBS1 (thrombospondin 1)
- COL14A1 (collagen type XIV alpha 1 chain)
- COL1A1 (collagen type I alpha 1 chain)
- SERPINH1 (serpin family H member 1)
- MFAP2 (microfibril associated protein 2)
- COL6A3 (collagen type VI alpha 3 chain)
- SERPINA3 (serpin family A member 3)
- EMILIN1 (elastin microfibril interfacer 1)
- S100A9 (S100 calcium binding protein A9)
- LGALS4 (galectin 4)
- F2 (coagulation factor II, thrombin)
- ANXA7 (annexin A7)
- COL15A1 (collagen type XV alpha 1 chain)
- FGL1 (fibrinogen like 1)
- POSTN (periostin)
- SERPINI2 (serpin family I member 2)
- COL4A2 (collagen type IV alpha 2 chain)
- ANXA6 (annexin A6)
- CTSB (cathepsin B)
- TGM2 (transglutaminase 2)
- LGALS8 (galectin 8)
- S100A8 (S100 calcium binding protein A8)
- C1QB (complement C1q B chain)
- IGFBP7 (insulin like growth factor binding protein 7)
- LMAN1 (lectin, mannose binding 1)
- VTN (vitronectin)
- S100A13 (S100 calcium binding protein A13)
- PRSS3 (serine protease 3)
- ASPN (asporin)
- ANXA2 (annexin A2)
- COL5A2 (collagen type V alpha 2 chain)
- LUM (lumican)
- PLG (plasminogen)
- CRELD2 (CRELD disulfide isomerase 2)
- OGN (osteoglycin)
- LAMC1 (laminin subunit gamma 1)
- LAMA2 (laminin subunit alpha 2)
- COL6A2 (collagen type VI alpha 2 chain)
- TNXA (tenascin XA (pseudogene))
- ANXA5 (annexin A5)
- PRELP (proline and arginine rich end leucine rich repeat protein)
- ITIH4 (inter-alpha-trypsin inhibitor heavy chain 4)
- CST3 (cystatin C)
- HPX (hemopexin)
- CTSD (cathepsin D)
- AGRN (agrin)
- CTSG (cathepsin G)
- COL4A1 (collagen type IV alpha 1 chain)
- ADAM10 (ADAM metallopeptidase domain 10)
- COL16A1 (collagen type XVI alpha 1 chain)
- TGFBI (transforming growth factor beta induced)
- TNXB (tenascin XB)
- COL4A3 (collagen type IV alpha 3 chain)
- LGALS3 (galectin 3)
- CELA2B (chymotrypsin like elastase 2B)
- PRSS1 (serine protease 1)
- FBN2 (fibrillin 2)
- REG1A (regenerating family member 1 alpha)
- S100A16 (S100 calcium binding protein A16)
